# regulation of corticosterone secretion

Organism: Sus scrofa
Source: Gene Ontology annotations
Aspect: biological process
Evidence codes: IEA electronic annotation

Any process that modulates the frequency, rate or extent of corticosterone secretion.

Genes annotated directly (1):
- CRHR1 (corticotropin releasing hormone receptor 1): involved in, IEA

Identifier: GO:2000852
Parent terms: is a regulation of glucocorticoid secretion
Regulates: regulates corticosterone secretion
